Antechinus stuartii: curated Gene Ontology annotations
Source: UniProt-GOA
Evidence codes: ISS sequence or structural similarity

glutathione transferase activity (molecular function, GO:0004364)
- P80894 (Glutathione S-transferase): enables, ISS

mitochondrial inner membrane (cellular component, GO:0005743)
- MT-CYB (Cytochrome b): located in, ISS

glutathione metabolic process (biological process, GO:0006749)
- P80894: involved in, ISS
